Organism: Rattus norvegicus
Source: miRDB v6.0
Method: targets predicted by MirTarget, scored from 50 to 100; a score above 80 is most likely real

Predicted targets, score 80 to 90 (1):
Nrarp

microRNA: rno-miR-1249
